# cell-substrate adhesion

Organism: Escherichia coli K-12
Source: Gene Ontology annotations
Aspect: biological process
Evidence codes: IMP mutant phenotype

The attachment of a cell to the underlying substrate via adhesion molecules.

Genes annotated directly (3):
- fimF (type 1 fimbriae minor subunit FimF): involved in, IMP PMID:2890081
- fimH (type 1 fimbriae D-mannose specific adhesin): involved in, IMP PMID:2890081
- fimG (type 1 fimbriae minor subunit FimG): involved in, IMP PMID:2890081

Complexes and other annotated entities (1):
- Fimbrial Tip Complex FimFGH: involved in, IMP PMID:2890081

Further genes annotated to more specific terms (46):
- cdgI (putative c-di-GMP binding protein CdgI)
- cpxA (sensor histidine kinase CpxA)
- dgcC (diguanylate cyclase DgcC)
- dgcF (putative diguanylate cyclase DgcF)
- dgcI (putative diguanylate cyclase DgcI)
- dgcJ (diguanylate cyclase DgcJ)
- dgcM (diguanylate cyclase DgcM)
- dgcN (diguanylate cyclase DgcN)
- dgcP (diguanylate cyclase DgcP)
- dgcQ (diguanylate cyclase DgcQ)
- dgcZ (diguanylate cyclase DgcZ)
- dosC (diguanylate cyclase DosC)
- elfA (putative laminin-binding fimbrial subunit)
- elfG (putative fimbrial-like adhesin protein)
- fimA (type 1 fimbriae major subunit)
- fimI (putative fimbrial protein FimI)
- pgaB (poly-beta-1,6-N-acetyl-D-glucosamine N-deacetylase and beta-1,6 glycoside hydrolase)
- pgaC (poly-N-acetyl-D-glucosamine synthase subunit PgaC)
- pgaD (poly-N-acetyl-D-glucosamine synthase subunit PgaD)
- sfmA (putative fimbrial protein SfmA)
- sfmF (putative fimbrial protein SfmF)
- sfmH (putative fimbrial adhesin protein SfmH)
- yadC (fimbrial tip-adhesin YadC)
- yadK (putative fimbrial protein YadK)
- yadL (putative fimbrial protein YadL)
- yadM (putative fimbrial protein YadM)
- yadN (putative fimbrial protein YadN)
- ybgD (putative fimbrial protein YbgD)
- ycbU (putative fimbrial protein YcbU)
- ycbV (putative fimbrial protein YcbV)
- ycgV (putative autotransporter adhesin YcgV)
- ydeQ (putative fimbrial adhesin protein YdeQ)
- ydeR (putative fimbrial protein YdeR)
- ydeS (putative fimbrial protein YdeS)
- yeeJ (inverse autotransporter adhesin)
- yehA (putative fimbrial adhesin YehA)
- yehD (putative fimbrial protein YehD)
- yfaL (putative autotransporter adhesin YfaL)
- yfcP (putative fimbrial protein YfcP)
- yfcQ (putative fimbrial protein YfcQ)
- yfcR (putative fimbrial protein YfcR)
- yfcV (putative fimbrial protein YfcV)
- ygiL (putative fimbrial protein YgiL)
- ymdF (stress-induced bacterial acidophilic repeat motifs-containing protein YmdF)
- yraH (putative fimbrial protein YraH)
- yraK (putative fimbrial adhesin YraK)

Identifier: GO:0031589
Parent terms: is a cell adhesion
Child terms with annotated genes: cell adhesion involved in biofilm formation (49)
